Organism: Podospora anserina
Source: GenAge model organisms

Genes (1):
- 802462: manipulation: lifespan increase

Gene list: Unannotated genes
